Organism: Homo sapiens
Source: Enrichr library lncHUB lncRNA Co-Expression
Set type: genes whose expression correlates most with the named gene across public RNA-seq samples
Resource: https://amp.pharm.mssm.edu/lnchub/

Genes (100):
- POLD4 (DNA polymerase delta 4, accessory subunit)
- SP140 (SP140 nuclear body protein)
- GEMIN7 (gem nuclear organelle associated protein 7)
- MEF2B (myocyte enhancer factor 2B)
- SH2D2A (SH2 domain containing 2A)
- SERPINA9 (serpin family A member 9)
- RABIF (RAB interacting factor)
- LRTM2 (leucine rich repeat transmembrane protein 2)
- NLRP11 (NLR family pyrin domain containing 11)
- GUCY2F (guanylate cyclase 2F, retinal)
- SHISAL2A (shisa like 2A)
- SNRPE (small nuclear ribonucleoprotein polypeptide E)
- IL21R (interleukin 21 receptor)
- RUMY4 (RUMY family member 4)
- SASH3 (SAM and SH3 domain containing 3)
- BORCS8-MEF2B (BORCS8-MEF2B readthrough)
- FCRL3 (Fc receptor like 3)
- SCYL3 (SCY1 like pseudokinase 3)
- SIT1 (signaling threshold regulating transmembrane adaptor 1)
- POU2F2 (POU class 2 homeobox 2)
- PMVK (phosphomevalonate kinase)
- CENPM (centromere protein M)
- RUMY1 (regulator of UNG2 and MKLN1 interacting yippee protein 1)
- SEPTIN1 (septin 1)
- TLR9 (toll like receptor 9)
- TNFRSF17 (TNF receptor superfamily member 17)
- MSMP (microseminoprotein, prostate associated)
- CD19 (CD19 molecule)
- RGS19 (regulator of G protein signaling 19)
- MS4A1 (membrane spanning 4-domains A1)
- POU2AF1 (POU class 2 homeobox associating factor 1)
- SLC50A1 (solute carrier family 50 member 1)
- PSMD4 (proteasome 26S subunit ubiquitin receptor, non-ATPase 4)
- BATF (basic leucine zipper ATF-like transcription factor)
- MRPL24 (mitochondrial ribosomal protein L24)
- PRDM15 (PR/SET domain 15)
- NCF1 (neutrophil cytosolic factor 1)
- SH2B2 (SH2B adaptor protein 2)
- NFKBID (NFKB inhibitor delta)
- DUSP2 (dual specificity phosphatase 2)
- VPREB3 (V-set pre-B cell surrogate light chain 3)
- ELL3 (elongation factor for RNA polymerase II 3)
- CD79A (CD79a molecule)
- SEMA4A (semaphorin 4A)
- METTL18 (methyltransferase 18, RPL3 N3(tau)-histidine)
- DTX1 (deltex E3 ubiquitin ligase 1)
- CCDC142 (coiled-coil domain containing 142)
- FIRRM (FIGNL1 interacting regulator of recombination and mitosis)
- P2RX5 (purinergic receptor P2X 5)
- WAS (WASP actin nucleation promoting factor)
- HLA-DOB (major histocompatibility complex, class II, DO beta)
- CD72 (CD72 molecule)
- RPA3 (replication protein A3)
- CCDC167 (coiled-coil domain containing 167)
- CD27 (CD27 molecule)
- LTA (lymphotoxin alpha)
- VAV1 (vav guanine nucleotide exchange factor 1)
- LRRN2 (leucine rich repeat neuronal 2)
- RUMY2 (RUMY family member 2)
- CD83 (CD83 molecule)
- LSM8 (LSM8 homolog, U6 small nuclear RNA associated)
- KLHL6 (kelch like family member 6)
- RGS13 (regulator of G protein signaling 13)
- CXCR5 (C-X-C motif chemokine receptor 5)
- TNFRSF13C (TNF receptor superfamily member 13C)
- CORO1A (coronin 1A)
- CTSV (cathepsin V)
- FCRL5 (Fc receptor like 5)
- DAP3 (death associated protein 3)
- LIMD2 (LIM domain containing 2)
- BIK (BCL2 interacting killer)
- CD79B (CD79b molecule)
- PTPRCAP (protein tyrosine phosphatase receptor type C associated protein)
- GRAP (GRB2 related adaptor protein)
- SPMIP7 (sperm microtubule inner protein 7)
- ICAM3 (intercellular adhesion molecule 3)
- MIF4GD (MIF4G domain containing)
- CARMIL2 (capping protein regulator and myosin 1 linker 2)
- TSLIG1 (tRNA splicing ligase complex subunit 1)
- C1orf35 (chromosome 1 open reading frame 35)
- CD22 (CD22 molecule)
- CORO1B (coronin 1B)
- CLECL1 (C-type lectin like 1)
- BLK (BLK proto-oncogene, Src family tyrosine kinase)
- GLI4 (GLI family zinc finger 4)
- HCLS1 (hematopoietic cell-specific Lyn substrate 1)
- SLC25A19 (solute carrier family 25 member 19)
- RDM1 (RAD52 motif containing 1)
- FCRL2 (Fc receptor like 2)
- MAP4K1 (mitogen-activated protein kinase kinase kinase kinase 1)
- RUMY3 (RUMY family member 3)
- CLEC17A (C-type lectin domain containing 17A)
- GCSAM (germinal center associated signaling and motility)
- IRAG2 (inositol 1,4,5-triphosphate receptor associated 2)
- PCED1B (PC-esterase domain containing 1B)
- VOPP1 (VOPP1 WW domain binding protein)
- TEX35 (testis expressed 35)
- EBI3 (Epstein-Barr virus induced 3)
- RHOH (ras homolog family member H)
- FLAD1 (flavin adenine dinucleotide synthetase 1)

Set: LINC01136
